# mmu-miR-689

Organism: Mus musculus
Source: RegNetwork

Targets (101):
- 4930523C07Rik (RIKEN cDNA 4930523C07 gene)
- Abcf1 (ATP-binding cassette, sub-family F member 1)
- Acin1 (apoptotic chromatin condensation inducer 1)
- Adam11 (a disintegrin and metallopeptidase domain 11)
- AI118078
- Ankrd29 (ankyrin repeat domain 29)
- Arhgef12 (Rho guanine nucleotide exchange factor 12)
- Arhgef40 (Rho guanine nucleotide exchange factor 40)
- Arid5b (AT-rich interaction domain 5B)
- Atp1a1 (ATPase, Na+/K+ transporting, alpha 1 polypeptide)
- B4galt3 (UDP-Gal:betaGlcNAc beta 1,4-galactosyltransferase, polypeptide 3)
- BC003266
- BC004004 (cDNA sequence BC004004)
- BC017158
- BC048644 (cDNA sequence BC048644)
- Bcl3 (B cell leukemia/lymphoma 3)
- Blmh (bleomycin hydrolase)
- Bzw2 (basic leucine zipper and W2 domains 2)
- C330018D20Rik (RIKEN cDNA C330018D20 gene)
- Cad (carbamoyl-phosphate synthetase 2, aspartate transcarbamylase, and dihydroorotase)
- Ccdc32 (coiled-coil domain containing 32)
- Cend1 (cell cycle exit and neuronal differentiation 1)
- Cish (cytokine inducible SH2-containing protein)
- Cnih2 (cornichon family AMPA receptor auxiliary protein 2)
- Cnot6l (CCR4-NOT transcription complex, subunit 6-like)
- Ctnnd2 (catenin delta 2)
- Cttnbp2nl (CTTNBP2 N-terminal like)
- Dbn1 (drebrin 1)
- Dctn2 (dynactin 2)
- Ddx39b (DEAD box helicase 39b)
- Des (desmin)
- Doc2a (double C2, alpha)
- Egr3 (early growth response 3)
- Epc1 (enhancer of polycomb homolog 1)
- Ephb4 (Eph receptor B4)
- Fbxl20 (F-box and leucine-rich repeat protein 20)
- Fosb (Fos B proto-oncogene, AP-1 transcription factor subunit)
- Fzr1 (fizzy and cell division cycle 20 related 1)
- Galnt16 (polypeptide N-acetylgalactosaminyltransferase 16)
- Gfra2 (glial cell line derived neurotrophic factor family receptor alpha 2)
- Gga1 (golgi associated, gamma adaptin ear containing, ARF binding protein 1)
- Gna12 (guanine nucleotide binding protein, alpha 12)
- Grik3 (glutamate receptor, ionotropic, kainate 3)
- Hnf1b (HNF1 homeobox B)
- Hoxa4 (homeobox A4)
- Insc (INSC spindle orientation adaptor protein)
- Itgb1 (integrin beta 1 (fibronectin receptor beta))
- Klc2 (kinesin light chain 2)
- Klhdc3 (kelch domain containing 3)
- Laptm5 (lysosomal-associated protein transmembrane 5)
- Lrp4 (low density lipoprotein receptor-related protein 4)
- Lsm14b (LSM family member 14B)
- M6pr (mannose-6-phosphate receptor, cation dependent)
- Manf (mesencephalic astrocyte-derived neurotrophic factor)
- Med15 (mediator complex subunit 15)
- Micos13 (mitochondrial contact site and cristae organizing system subunit 13)
- Ncdn (neurochondrin)
- Ncoa1 (nuclear receptor coactivator 1)
- Ncstn (nicastrin)
- Nfyc (nuclear transcription factor-Y gamma)
- Nr1i3 (nuclear receptor subfamily 1, group I, member 3)
- Ntrk1 (neurotrophic tyrosine kinase, receptor, type 1)
- Orc5 (origin recognition complex, subunit 5)
- Pacrgl (PARK2 co-regulated-like)
- Patz1 (POZ (BTB) and AT hook containing zinc finger 1)
- Pcbp4 (poly(rC) binding protein 4)
- Pdpn (podoplanin)
- Pitx2 (paired-like homeodomain transcription factor 2)
- Polr2h (polymerase (RNA) II (DNA directed) polypeptide H)
- Prrc1 (proline-rich coiled-coil 1)
- Psmd4 (proteasome (prosome, macropain) 26S subunit, non-ATPase, 4)
- Ptpa (protein phosphatase 2 protein activator)
- Ptrh1 (peptidyl-tRNA hydrolase 1 homolog)
- Rab11fip4 (RAB11 family interacting protein 4 (class II))
- Racgap1 (Rac GTPase-activating protein 1)
- Ranbp3 (RAN binding protein 3)
- Rangrf (RAN guanine nucleotide release factor)
- Rbm24 (RNA binding motif protein 24)
- Rgs3 (regulator of G-protein signaling 3)
- Samd4b (sterile alpha motif domain containing 4B)
- Sebox (SEBOX homeobox)
- Sesn1 (sestrin 1)
- Sh2b1 (SH2B adaptor protein 1)
- Sidt2 (SID1 transmembrane family, member 2)
- Slc32a1 (solute carrier family 32 (GABA vesicular transporter), member 1)
- Slc6a19os (solute carrier family 6 (neurotransmitter transporter), member 19, opposite strand)
- Smad2 (SMAD family member 2)
- Spef1 (sperm flagellar 1)
- Supt6 (SPT6, histone chaperone and transcription elongation factor)
- Tm9sf4 (transmembrane 9 superfamily member 4)
- Tmem253 (transmembrane protein 253)
- Tpst2 (protein-tyrosine sulfotransferase 2)
- Trafd1 (TRAF type zinc finger domain containing 1)
- Ttc9 (tetratricopeptide repeat domain 9)
- Tuft1 (tuftelin 1)
- Vcam1 (vascular cell adhesion molecule 1)
- Vps50 (VPS50 EARP/GARPII complex subunit)
- Zcchc4 (zinc finger, CCHC domain containing 4)
- Zfp219 (zinc finger protein 219)
- Zfp512 (zinc finger protein 512)
- Zfp523 (zinc finger protein 523)
